Organism: Mus musculus
Source: Gene Ontology annotations
Aspect: molecular function
Evidence codes: IEA electronic annotation; ISO sequence orthology

Genes annotated directly (1):
- Pdzd8 (PDZ domain containing 8): enables, IEA; ISO

Further genes annotated to more specific terms (7):
Zfyve27 Retreg1 Bnip3 Vapa Selenon Retreg2 Retreg3

GO term: endoplasmic reticulum-organelle membrane tether activity
The binding activity of a molecule that brings together two membranes, either via membrane lipid binding or by interacting with a membrane protein, to establish or maintain membrane contact sites and mediate organelle exchange and communication.
Identifier: GO:0170009
Parent terms: is a membrane-membrane adaptor activity
Child terms with annotated genes: mitochondrion-endoplasmic reticulum membrane tether activity (2); endoplasmic reticulum-autophagosome adaptor activity (4); endoplasmic reticulum-endosome tether activity (3)
